Organism: Homo sapiens
Source: miEAA, HMDD precursor

microRNAs (2):
- hsa-mir-375
- hsa-mir-21

microRNA set: Primary Aldosteronism
